microRNA set: HNRNPH1
Species: Homo sapiens
Database: miEAA, NPInter mature

microRNAs (241):
hsa-miR-100-3p, hsa-miR-106a-3p, hsa-miR-106b-3p, hsa-miR-1179, hsa-miR-1183, hsa-miR-1197, hsa-miR-1204, hsa-miR-1208, hsa-miR-124-3p, hsa-miR-1243, hsa-miR-1245a, hsa-miR-125b-2-3p, hsa-miR-1264, hsa-miR-127-5p, hsa-miR-1271-3p, hsa-miR-1283, hsa-miR-1285-3p, hsa-miR-1287-5p, hsa-miR-129-2-3p, hsa-miR-129-5p, hsa-miR-1298-5p, hsa-miR-1305, hsa-miR-130a-3p, hsa-miR-132-3p, hsa-miR-133b,
hsa-miR-135b-5p, hsa-miR-136-3p, hsa-miR-137-3p, hsa-miR-138-2-3p, hsa-miR-140-3p, hsa-miR-142-3p, hsa-miR-144-3p, hsa-miR-149-3p, hsa-miR-151a-3p, hsa-miR-154-3p, hsa-miR-155-3p, hsa-miR-181a-3p, hsa-miR-181b-3p, hsa-miR-181b-5p, hsa-miR-181c-3p, hsa-miR-181d-5p, hsa-miR-182-3p, hsa-miR-183-3p, hsa-miR-186-3p, hsa-miR-193b-3p, hsa-miR-196a-3p, hsa-miR-196b-3p, hsa-miR-199a-5p, hsa-miR-199b-5p, hsa-miR-19b-1-5p,
hsa-miR-200b-3p, hsa-miR-200b-5p, hsa-miR-200c-3p, hsa-miR-202-3p, hsa-miR-204-3p, hsa-miR-205-5p, hsa-miR-2053, hsa-miR-208a-3p, hsa-miR-208b-3p, hsa-miR-20b-3p, hsa-miR-21-3p, hsa-miR-211-3p, hsa-miR-2115-3p, hsa-miR-2116-3p, hsa-miR-212-5p, hsa-miR-216a-3p, hsa-miR-217-5p, hsa-miR-22-3p, hsa-miR-221-3p, hsa-miR-223-3p, hsa-miR-224-5p, hsa-miR-2355-5p, hsa-miR-24-2-5p, hsa-miR-25-3p, hsa-miR-27b-3p,
hsa-miR-28-3p, hsa-miR-2861, hsa-miR-296-3p, hsa-miR-298, hsa-miR-299-3p, hsa-miR-29a-3p, hsa-miR-29a-5p, hsa-miR-29b-2-5p, hsa-miR-300, hsa-miR-302a-3p, hsa-miR-302c-3p, hsa-miR-3064-3p, hsa-miR-3065-3p, hsa-miR-30d-3p, hsa-miR-31-5p, hsa-miR-3119, hsa-miR-3128, hsa-miR-3129-5p, hsa-miR-3133, hsa-miR-3139, hsa-miR-3140-3p, hsa-miR-3142, hsa-miR-3146, hsa-miR-3166, hsa-miR-3167,
hsa-miR-3177-3p, hsa-miR-32-3p, hsa-miR-320a-3p, hsa-miR-320b, hsa-miR-320c, hsa-miR-320d, hsa-miR-320e, hsa-miR-323a-3p, hsa-miR-324-3p, hsa-miR-325, hsa-miR-326, hsa-miR-330-3p, hsa-miR-331-3p, hsa-miR-335-3p, hsa-miR-337-3p, hsa-miR-338-3p, hsa-miR-33a-3p, hsa-miR-33b-3p, hsa-miR-340-3p, hsa-miR-340-5p, hsa-miR-346, hsa-miR-361-3p, hsa-miR-362-5p, hsa-miR-363-3p, hsa-miR-363-5p,
hsa-miR-367-3p, hsa-miR-369-3p, hsa-miR-371a-3p, hsa-miR-373-3p, hsa-miR-374a-3p, hsa-miR-376a-3p, hsa-miR-376b-3p, hsa-miR-376c-3p, hsa-miR-377-3p, hsa-miR-378a-5p, hsa-miR-378b, hsa-miR-378c, hsa-miR-378d, hsa-miR-378e, hsa-miR-378f, hsa-miR-378h, hsa-miR-378i, hsa-miR-379-3p, hsa-miR-380-3p, hsa-miR-381-3p, hsa-miR-382-5p, hsa-miR-409-3p, hsa-miR-409-5p, hsa-miR-410-3p, hsa-miR-411-3p,
hsa-miR-422a, hsa-miR-4251, hsa-miR-4255, hsa-miR-4262, hsa-miR-4267, hsa-miR-4268, hsa-miR-4272, hsa-miR-4275, hsa-miR-4276, hsa-miR-429, hsa-miR-4305, hsa-miR-4307, hsa-miR-4330, hsa-miR-4429, hsa-miR-452-3p, hsa-miR-455-3p, hsa-miR-4676-3p, hsa-miR-485-3p, hsa-miR-486-3p, hsa-miR-487a-3p, hsa-miR-488-3p, hsa-miR-489-3p, hsa-miR-493-5p, hsa-miR-494-3p, hsa-miR-495-3p,
hsa-miR-496, hsa-miR-500a-3p, hsa-miR-501-3p, hsa-miR-502-5p, hsa-miR-506-3p, hsa-miR-509-3p, hsa-miR-511-5p, hsa-miR-512-3p, hsa-miR-513b-5p, hsa-miR-513c-5p, hsa-miR-514b-3p, hsa-miR-515-3p, hsa-miR-519d-3p, hsa-miR-519e-3p, hsa-miR-520d-3p, hsa-miR-524-3p, hsa-miR-526b-3p, hsa-miR-532-3p, hsa-miR-539-3p, hsa-miR-542-3p, hsa-miR-543, hsa-miR-548a-3p, hsa-miR-548f-3p, hsa-miR-548g-3p, hsa-miR-548l,
hsa-miR-548m, hsa-miR-550a-5p, hsa-miR-551b-3p, hsa-miR-552-3p, hsa-miR-5590-3p, hsa-miR-561-3p, hsa-miR-563, hsa-miR-5688, hsa-miR-573, hsa-miR-582-3p, hsa-miR-590-3p, hsa-miR-600, hsa-miR-603, hsa-miR-607, hsa-miR-612, hsa-miR-616-3p, hsa-miR-633, hsa-miR-643, hsa-miR-6504-3p, hsa-miR-657, hsa-miR-660-5p, hsa-miR-670-5p, hsa-miR-6835-3p, hsa-miR-6893-3p, hsa-miR-7-1-3p,
hsa-miR-7-2-3p, hsa-miR-708-3p, hsa-miR-802, hsa-miR-874-3p, hsa-miR-875-3p, hsa-miR-876-5p, hsa-miR-877-3p, hsa-miR-885-3p, hsa-miR-890, hsa-miR-892c-3p, hsa-miR-9-3p, hsa-miR-9-5p, hsa-miR-92a-1-5p, hsa-miR-92b-3p, hsa-miR-93-3p, hsa-miR-96-5p
